# decreased IgG level

Organism: Mus musculus
Source: Mouse Genome Informatics, Mammalian Phenotype annotations of single-gene genotypes

less than normal immunoglobulin class G level

Genes whose perturbation gives this phenotype (129):
- Igh-J (immunoglobulin heavy chain, joining region): Igh-J<tm2.1(4E10)Lave>/Igh-J<tm2.1(4E10)Lave> PMID:23825311
- Igh (immunoglobulin heavy chain complex): Igh<tm2.1Hws>/Igh<tm2.1Hws> PMID:16754718; Igh<tm1.1Twin>/Igh<tm1.1Twin> PMID:21623346
- Lmbr1l (limb region 1 like): Lmbr1l<m1Btlr>/Lmbr1l<m1Btlr> PMID:31073040; Lmbr1l<em1Btlr>/Lmbr1l<em1Btlr> PMID:31073040
- Ruvbl2 (RuvB-like AAA ATPase 2): Ruvbl2<M1Btlr>/Ruvbl2<+> PMID:22761313
- Il13 (interleukin 13): Il4/Il13<tm3Anjm>/Il4/Il13<tm3Anjm> PMID:10330435
- Klra8 (killer cell lectin-like receptor, subfamily A, member 8): Klra8<Cmv1-r>/Klra8<Cmv1-r> PMID:15784573
- Nod2 (nucleotide-binding oligomerization domain containing 2): Nod2<tm1Flv>/Nod2<tm1Flv> PMID:15692051
- Cr2 (complement receptor 2): Cr2<tm1Hmo>/Cr2<tm1Hmo> PMID:8622941; Cr2<tm1Crr>/Cr2<tm1Crr> PMID:10779753; Cr2<tm1Tft>/Cr2<tm1Tft> PMID:12479818; 1 more
- Gimap5 (GTPase, IMAP family member 5): Gimap5<m1Btlr>/Gimap5<m1Btlr> PMID:20190135
- Jchain (immunoglobulin joining chain): Jchain<tm3Tl>/Jchain<tm3Tl> PMID:9710213; Jchain<tm1Tl>/Jchain<tm1Tl> PMID:11535625
- Rif1 (replication timing regulatory factor 1): Rif1<Gt(XT0278)Wtsi>/Rif1<Gt(XT0278)Wtsi> PMID:23333305
- Atm (ataxia telangiectasia mutated): Atm<tm1Bal>/Atm<tm1Bal> PMID:8843194
- Tlr7 (toll-like receptor 7): Tlr7<tm1Flv>/Tlr7<tm1Flv> PMID:20811154
- Traf3 (TNF receptor-associated factor 3): Traf3<m2Btlr>/Traf3<m2Btlr>
- Gm40600 (predicted gene, 40600): Gm40600<em1Cya>/Gm40600<em1Cya> PMID:33987830
- Mtor (mechanistic target of rapamycin kinase): Mtor<tm1Lgm>/Mtor<tm1Lgm> PMID:21079150
- Galnt1 (polypeptide N-acetylgalactosaminyltransferase 1): Galnt1<tm1.1Jxm>/Galnt1<tm1.1Jxm> PMID:17923703
- Tnfrsf13c (tumor necrosis factor receptor superfamily, member 13c): Tnfrsf13c<tm1Msc>/Tnfrsf13c<tm1Msc> PMID:15294946; Tnfrsf13c<tm1Mass>/Tnfrsf13c<tm1Mass> PMID:15294936; Tnfrsf13c<Bcmd1>/Tnfrsf13c<Bcmd1> PMID:17073941
- Cd40lg (CD40 ligand): Cd40lg<m1Btlr>/Cd40lg<m1Btlr>; Cd40lg<m1Btlr>/Cd40lg<m1Btlr> PMID:22761313; Cd40lg<m1Btlr>/Y PMID:22761313
- Map3k14 (mitogen-activated protein kinase kinase kinase 14): Map3k14<m1Btlr>/Map3k14<m1Btlr>; Map3k14<aly>/Map3k14<aly> PMID:10319865; Map3k14<m1Btlr>/Map3k14<m1Btlr> PMID:22761313
- B2m (beta-2 microglobulin): B2m<tm1Unc>/B2m<tm1Unc> PMID:12566415
- Cd81 (CD81 antigen): Cd81<tm1Lvy>/Cd81<tm1Lvy> PMID:9126932
- Fasl (Fas ligand): Fasl<m2Btlr>/Fasl<m2Btlr>
- Zap70 (zeta-chain (TCR) associated protein kinase): Zap70<m1Btlr>/Zap70<m1Btlr> PMID:22761313; Zap70<m3Btlr>/Zap70<m3Btlr>; Zap70<m5Btlr>/Zap70<m5Btlr>; 2 more
- Dock8 (dedicator of cytokinesis 8): Dock8<tm1Ysfk>/Dock8<tm1Ysfk> PMID:22461490; Dock8<m1Btlr>/Dock8<m1Btlr>; Dock8<M3Btlr>/Dock8<M3Btlr>
- Sash3 (SAM and SH3 domain containing 3): Sash3<tm1Hlz>/Sash3<tm1Hlz> PMID:16227612
- Rag1 (recombination activating 1): Rag1<m2Btlr>/Rag1<m2Btlr> PMID:22761313
- Spns2 (SPNS lysolipid transporter 2, sphingosine-1-phosphate): Spns2<tm1a(KOMP)Wtsi>/Spns2<tm1a(KOMP)Wtsi> PMID:22664872
- Pttg1 (pituitary tumor-transforming gene 1): Pttg1<tm1Sme>/Pttg1<tm1Sme> PMID:11682618
- Card11 (caspase recruitment domain family, member 11): Card11<tm1Pngr>/Card11<tm1Pngr> PMID:12818158; Card11<tm1Vmd>/Card11<tm1Vmd> PMID:12867037; Card11<m8Btlr>/Card11<m8Btlr>; 1 more
- Myd88 (myeloid differentiation primary response gene 88): Myd88<tm1Aki>/Myd88<tm1Aki> PMID:18492657
- Tyk2 (tyrosine kinase 2): Tyk2<E775K>/Tyk2<E775K> PMID:11313413
- Aicda (activation-induced cytidine deaminase): Aicda<tm1Hon>/Aicda<tm1Hon> PMID:21258321
- m1Nish: X/m1Nish PMID:23690476
- Fcer1g (Fc receptor, IgE, high affinity I, gamma polypeptide): Fcer1g<tm1Tks>/Fcer1g<tm1Tks> PMID:10843660
- Cd79a (CD79A antigen (immunoglobulin-associated alpha)): Cd79a<m1Anu>/Cd79a<m1Anu>; Cd79a<m1Btlr>/Cd79a<m1Btlr>; Cd79a<m1Btlr>/Cd79a<m1Btlr> PMID:22761313
- Bcl10 (B cell leukemia/lymphoma 10): Bcl10<tm1Mak>/Bcl10<tm1Mak> PMID:11163238; Bcl10<m1Btlr>/Bcl10<m1Btlr>
- Ltb (lymphotoxin B): Ltb<tm1Kpf>/Ltb<tm1Kpf> PMID:12446781; Ltb/Tnf/Lta<tm1Dvk>/Ltb/Tnf/Lta<tm1Dvk> PMID:12446781
- Metrnl (meteorin, glial cell differentiation regulator-like): Metrnl<tm1d(KOMP)Wtsi>/Metrnl<tm1d(KOMP)Wtsi> PMID:30464051
- Ifng (interferon gamma): Ifng<tm1Ts>/Ifng<tm1Ts> PMID:9647229
- Pou2af1 (POU domain, class 2, associating factor 1): Pou2af1<tm1Rgr>/Pou2af1<tm1Rgr> PMID:8849728
- Nfat5 (nuclear factor of activated T cells 5): Nfat5<tm1Snh>/Nfat5<+> PMID:15247420
- Cd79b (CD79B antigen): Cd79b<m1Ghost>/Cd79b<m1Ghost> PMID:19727123
- Rorc (RAR-related orphan receptor gamma): Rorc<m3Btlr>/Rorc<m3Btlr>
- Dock2 (dedicator of cyto-kinesis 2): Dock2<m1Btlr>/Dock2<m1Btlr> PMID:22761313; Dock2<m2Btlr>/Dock2<m2Btlr> PMID:22761313
- Cd86 (CD86 antigen): Cd86<tm1Shr>/Cd86<tm1Shr> PMID:9075931
- Stk4 (serine/threonine kinase 4): Stk4<m4Btlr>/Stk4<m4Btlr>
- Igll1 (immunoglobulin lambda-like polypeptide 1): Igll1<tm1Cgn>/Igll1<tm1Cgn> PMID:1591779
- Ticam1 (TIR domain containing adaptor molecule 1): Ticam1<tm1Aki>/Ticam1<tm1Aki> PMID:18178804
- Sppl2a (signal peptide peptidase like 2A): Sppl2a<m1Btlr>/Sppl2a<m1Btlr>; Sppl2a<m2Btlr>/Sppl2a<m2Btlr>
- Bach2 (BTB and CNC homology, basic leucine zipper transcription factor 2): Bach2<tm1Igar>/Bach2<tm1Igar> PMID:15152264
- Ctss (cathepsin S): Ctss<tm1Hap>/Ctss<tm1Hap> PMID:15661938; Ctss<m1Btlr>/Ctss<m1Btlr>
- Itgb2 (integrin beta 2): Itgb2<m3Btlr>/Itgb2<m3Btlr>
- Hdac6 (histone deacetylase 6): Hdac6<tm1.1Pmt>/Hdac6<tm1.1Pmt> PMID:18180281; Hdac6<tm1.1Pmt>/Y PMID:18180281
- Il2rg (interleukin 2 receptor, gamma chain): Il2rg<tm1Sug>/Y PMID:8562967
- Nfkbid (nuclear factor of kappa light polypeptide gene enhancer in B cells inhibitor, delta): Nfkbid<m1Btlr>/Nfkbid<m1Btlr> PMID:22761313; Nfkbid<tm1a(EUCOMM)Wtsi>/Nfkbid<tm1a(EUCOMM)Wtsi> PMID:22761313
- Chrna7 (cholinergic receptor, nicotinic, alpha polypeptide 7): Chrna7<tm1Bay>/Chrna7<tm1Bay> PMID:15963492
- Jak3 (Janus kinase 3): Jak3<tm1Ljb>/Jak3<tm1Ljb> PMID:7481767; Jak3<m1Btlr>/Jak3<m1Btlr>; Jak3<m3Btlr>/Jak3<m3Btlr>; 2 more
- Malt1 (MALT1 paracaspase): Malt1<tm1Mak>/Malt1<tm1Mak> PMID:14614861; Malt1<m2Btlr>/Malt1<m2Btlr>; Malt1<m3Btlr>/Malt1<m3Btlr>
- Tnfrsf1a (tumor necrosis factor receptor superfamily, member 1a): Tnfrsf1a<tm1Mak>/Tnfrsf1a<tm1Mak> PMID:18641654
- Sfn (stratifin): Sfn<tm1Mak>/Sfn<tm1Mak> PMID:21205887
- Cdh17 (cadherin 17): Cdh17<tm1Ohn>/Cdh17<tm1Ohn> PMID:15688343
- Nup98 (nucleoporin 98): Nup98<tm1Bmaf>/Nup98<+> PMID:16546098
- Tcra-J (T cell receptor alpha, joining region): Tcra-J<tm1Tgi>/Tcra-J<tm1Tgi> PMID:15958069
- Prkdc (protein kinase, DNA activated, catalytic polypeptide): Prkdc<scid>/Prkdc<scid> PMID:6823332; Prkdc<m1Btlr>/Prkdc<m1Btlr> PMID:22761313; Prkdc<m2Btlr>/Prkdc<m2Btlr>; 2 more
- Pomt1 (protein-O-mannosyltransferase 1): Pomt1<Gt(OST194127)Lex>/Pomt1<+>
- Tnfsf15 (tumor necrosis factor (ligand) superfamily, member 15): Tnfsf15<tm1Hluo>/Tnfsf15<tm1Hluo> PMID:24140642
- Msh2 (mutS homolog 2): Msh2<tm1Wed>/Msh2<tm1Wed> PMID:14568978
- Cd84 (CD84 antigen): Cd84<tm1Pls>/Cd84<tm1Pls> PMID:20153220
- Bcl6 (B cell leukemia/lymphoma 6): Bcl6<tm1Rdf>/Bcl6<tm1Rdf> PMID:9171827; Bcl6<tm2Rdf>/Bcl6<tm2Rdf> PMID:9171827; Bcl6<tm1.1Meln>/Bcl6<tm1.1Meln> PMID:23455674
- Lck (lck proto-oncogene, Src family tyrosine kinase): Lck<m2Btlr>/Lck<m2Btlr>
- Pik3cd (phosphatidylinositol-4,5-bisphosphate 3-kinase catalytic subunit delta): Pik3cd<m2Btlr>/Pik3cd<m2Btlr>; Pik3cd<m2Btlr>/Pik3cd<+>
- Zfp574 (zinc finger protein 574): Zfp574<em1Btlr>/Zfp574<em1Btlr> PMID:39047044
- Ercc6l2 (excision repair cross-complementing rodent repair deficiency, complementation group 6 like 2): Ercc6l2<em1Mengf>/Ercc6l2<em1Mengf> PMID:32355287
- Tnf (tumor necrosis factor): Tnf<tm1Ljo>/Tnf<tm1Ljo> PMID:9223320; Ltb/Tnf/Lta<tm1Dvk>/Ltb/Tnf/Lta<tm1Dvk> PMID:12446781
- Itpkb (inositol 1,4,5-trisphosphate 3-kinase B): Itpkb<tm1Ssch>/Itpkb<tm1Ssch> PMID:14517551
- Clec4d (C-type lectin domain family 4, member d): Clec4d<tm1.1Shoy>/Clec4d<tm1.1Shoy> PMID:23602766
- Rasgrp3 (RAS, guanyl releasing protein 3): Rasgrp3<tm1Jstn>/Rasgrp3<tm1Jstn> PMID:16301621
- Rel (Rel proto-oncogene, NFKB subunit): Rel<tm1Brv>/Rel<tm1Brv> PMID:9529314; Rel<M1Btlr>/Rel<M1Btlr>; Rel<M1Btlr>/Rel<+>
- Lig4 (ligase IV, DNA, ATP-dependent): Lig4<tm2.1Fwa>/Lig4<tm2.1Fwa> PMID:20133615; Lig4<m1Btlr>/Lig4<m1Btlr>
- Icos (inducible T cell co-stimulator): Icos<tm1Shr>/Icos<tm1Shr> PMID:11343122; Icos<tm1Dgry>/Icos<tm1Dgry> PMID:17549732; Icos<tm1Flv>/Icos<tm1Flv> PMID:18292537
- Arhgef1 (Rho guanine nucleotide exchange factor 1): Arhgef1<tm1Kdf>/Arhgef1<tm1Kdf> PMID:11526402
- Sharpin (SHANK-associated RH domain interacting protein): Sharpin<cpdm>/Sharpin<cpdm> PMID:10201907
- Slfn2 (schlafen 2): Slfn2<m2Btlr>/Slfn2<m2Btlr>
- Tcra (T cell receptor alpha chain): Tcra<tm1Mom>/Tcra<tm1Mom> PMID:16272283
- Lyn (Lyn proto-oncogene, Src family tyrosine kinase): Lyn<M2Btlr>/Lyn<M2Btlr>; Lyn<M2Btlr>/Lyn<+>; Lyn<m4Btlr>/Lyn<m4Btlr>
- Zeb1 (zinc finger E-box binding homeobox 1): Zeb1<m1Btlr>/Zeb1<m1Btlr> PMID:22761313
- Sh2d1a (SH2 domain containing 1A): Sh2d1a<tm1Lyin>/Sh2d1a<tm1Lyin> PMID:12966553; Sh2d1a<tm1Cpt>/Sh2d1a<tm1Cpt> PMID:15774582; Sh2d1a<tm1Cpt>/Sh2d1a<tm1Cpt> PMID:22613797; 4 more
- Trp53bp1 (transformation related protein 53 binding protein 1): Trp53bp1<m2Btlr>/Trp53bp1<m2Btlr>
- Ciita (class II transactivator): Ciita<tm1Jpyt>/Ciita<tm1Jpyt> PMID:10452977
- Fas (Fas cell surface death receptor): Fas<lpr>/Fas<lpr> PMID:17073941
- Cd36 (CD36 molecule): Cd36<tm1Mfe>/Cd36<tm1Mfe> PMID:18097024
- Mavs (mitochondrial antiviral signaling protein): Mavs<tm1Aki>/Mavs<tm1Aki> PMID:18178804
- Icosl (icos ligand): Icosl<tm1Cdon>/Icosl<tm1Cdon> PMID:14615582
- Ighm (immunoglobulin heavy constant mu): Ighm<tm1Sls>/Ighm<tm1Sls> PMID:11148220; Ighm<tm1Cgn>/Ighm<tm1Cgn> PMID:11035071; Ighm<tm1Cgn>/Ighm<tm1Cgn> PMID:19727123; 1 more
- Cd1d1 (CD1d1 antigen): Cd1d1<tm1Crw>/Cd1d1<tm1Crw> PMID:15958069
- H2-Ab1 (histocompatibility 2, class II antigen A, beta 1): H2-Ab1<b-tm1Gru>/H2-Ab1<b-tm1Gru> PMID:1910207
- Ifnar2 (interferon (alpha and beta) receptor 2): Ifnar2<tm1Pjh>/Ifnar2<tm1Pjh> PMID:18256672
- Prkcq (protein kinase C, theta): Prkcq<m1Btlr>/Prkcq<m1Btlr>; Prkcq<m2Btlr>/Prkcq<m2Btlr>
- Il15 (interleukin 15): Il15<tm1Imx>/Il15<tm1Imx> PMID:15845528
- Clec4e (C-type lectin domain family 4, member e): Clec4e<tm1Tks>/Clec4e<tm1Tks> PMID:23602766
- Chrna4 (cholinergic receptor, nicotinic, alpha polypeptide 4): Chrna4<tm1Jpc>/Chrna4<tm1Jpc> PMID:15963492
- Blnk (B cell linker): Blnk<m1Btlr>/Blnk<m1Btlr>
- H2ax (H2A.X variant histone): H2ax<tm1Nus>/H2ax<tm1Nus> PMID:11740565
- Rag2 (recombination activating gene 2): Rag2<tm1Avla>/Rag2<tm1Avla> PMID:17476358; Rag2<m1Btlr>/Rag2<m1Btlr>
- Tnfsf13b (tumor necrosis factor (ligand) superfamily, member 13b): Tnfsf13b<tm1Cleg>/Tnfsf13b<tm1Cleg> PMID:11520463; Tnfsf13b<M1Btlr>/Tnfsf13b<M1Btlr>; Tnfsf13b<M1Btlr>/Tnfsf13b<+>; 1 more
- Tradd (TNFRSF1A-associated via death domain): Tradd<tm1.1Mpa>/Tradd<tm1.1Mpa> PMID:18641654
- Vav1 (vav guanine nucleotide exchange factor 1): Vav1<tm2Bbd>/Vav1<tm2Bbd> PMID:10384109; Vav1<m1Btlr>/Vav1<m1Btlr>; Vav1<M3Btlr>/Vav1<M3Btlr>
- Nfkb1 (nuclear factor of kappa light polypeptide gene enhancer in B cells 1, p105): Nfkb1<M1Btlr>/Nfkb1<M1Btlr>; Nfkb1<M1Btlr>/Nfkb1<+>; Nfkb1<M3Btlr>/Nfkb1<M3Btlr>; 2 more
- Rac2 (Rac family small GTPase 2): Rac2<M4Btlr>/Rac2<M4Btlr>; Rac2<M4Btlr>/Rac2<+>
- Trip10 (thyroid hormone receptor interactor 10): Trip10<tm1.1Geha>/Trip10<tm1.1Geha> PMID:20805498
- Bcl3 (B cell leukemia/lymphoma 3): Bcl3<m1Btlr>/Bcl3<m1Btlr>
- Dck (deoxycytidine kinase): Dck<m1Btlr>/Dck<m1Btlr>
- Ggta1 (glycoprotein galactosyltransferase alpha 1, 3): Ggta1<tm1Jbl>/Ggta1<tm1Jbl> PMID:15161001
- Fcgrt (Fc fragment of IgG receptor and transporter): Fcgrt<tm1Dcr>/Fcgrt<tm1Dcr> PMID:12646614; Fcgrt<tm1Dcr>/Fcgrt<tm1Dcr> PMID:12566415
- Il4 (interleukin 4): Il4/Il13<tm3Anjm>/Il4/Il13<tm3Anjm> PMID:10330435
- Pax5 (paired box 5): Pax5<m1Btlr>/Pax5<m1Btlr>; Pax5<m3Btlr>/Pax5<m3Btlr>
- Fnip1 (folliculin interacting protein 1): Fnip1<LPAB.1>/Fnip1<LPAB.1> PMID:22608497
- Polq (polymerase (DNA directed), theta): Polq<tm1Jow>/Polq<tm1Jow> PMID:16172387
- Il6st (interleukin 6 signal transducer): Il6st<tm1Ard>/Il6st<tm1Ard> PMID:11457894
- Pvr (poliovirus receptor): Pvr<tm1Gbn>/Pvr<tm1Gbn> PMID:17621371
- Cd59a (CD59a antigen): Cd59a<tm1Bpm>/Cd59a<tm1Bpm> PMID:17296227
- Cxcl9 (C-X-C motif chemokine ligand 9): Cxcl9<tm1Jmf>/Cxcl9<tm1Jmf> PMID:12133969
- Il17a (interleukin 17A): Il17a<tm1Yiw>/Il17a<tm1Yiw> PMID:12354389
- Irf4 (interferon regulatory factor 4): Irf4<m1Btlr>/Irf4<m1Btlr>; Irf4<m1Btlr>/Irf4<m1Btlr> PMID:22761313; Irf4<M2Btlr>/Irf4<M2Btlr>; 1 more
- Cd40 (CD40 antigen): Cd40<tm1Arah>/Cd40<tm1Arah> PMID:11418692; Cd40<m2Btlr>/Cd40<m2Btlr>
- Lta (lymphotoxin A): Lta<tm1Dch>/Lta<tm1Dch> PMID:12446781; Ltb/Tnf/Lta<tm1Dvk>/Ltb/Tnf/Lta<tm1Dvk> PMID:12446781
- Cd4 (CD4 antigen): Cd4<del>/Cd4<del> PMID:9521047
- Rnf168 (ring finger protein 168): Rnf168<Gt(156B6)Cmhd>/Rnf168<Gt(156B6)Cmhd> PMID:21552324; Rnf168<Gt(405F11)Cmhd>/Rnf168<Gt(405F11)Cmhd> PMID:21552324

Further genes annotated to more specific terms (117):
Ifngr1, Pitx3, Sytl1, Tnfrsf13b, Pou2f2, Rfx5, Avpr1a, Rsad2, Fcer2a, Il25, Rcan1, Map4k3, Ung, Rnf8, Cyld, Rftn1, Retnlb, Hax1, Sh2d3c, Igha, Ikzf1, Ighd, Il23a, Hells, Ccr6,
Cd22, Mybl1, Niban3, Ly86, Pdcd1lg2, Il4ra, Mir155, Tnfsf13, Cd83, Il5ra, Rcc1l, Dbnl, Il21r, Glt8d2, Hoxc4, Fpr2, Dusp4, Cd37, Prkcb, Spib, ggld, Igh-8, Tnfrsf9, Rragc, Nhej1,
Cd28, Xbp1, Sdc1, Smc6, Cd207, Ighg1, Fli1, Syk, Il21, Gcnt3, Atf3, Nfil3, Tlr8, Akap13, Atp11c, Batf, Tarm1, Bst1, Dll1, Cd209a, Arid3a, Tirap, Rbm4, Nfkbia, Dapp1,
Ikzf3, Skap2, Birc3, Nfatc1, Arhgef4, Hrh4, Nedd4, Bmal1, Mbl1, Traf5, Ighg2c, Ripk2, Sh3bp2, Lair1, Prkd2, Btk, Rela, Vav2, Tnfaip8l2, Dhrs4, Cxcl10, Npy1r, C3ar1, Cd19, Cd274,
Adgrg3, Mark2, Hrh1, H2, Siglecg, Ptgs2, Dusp22, Map3k8, Itfg2, Stat6, Nfkb2, Ccr7, Nlrp10, Fcmr, Irf2, Cd180, Pik3ap1

Identifier: MP:0001805
Synonyms: reduced IgG level
Parent terms: is a decreased immunoglobulin level; is a abnormal IgG level
Child terms with annotated genes: decreased IgG1 level (128); decreased IgG3 level (82); decreased IgG2 level (117)
